# regulation of reciprocal meiotic recombination

Organism: Schizosaccharomyces pombe
Source: Gene Ontology annotations
Aspect: biological process
Evidence codes: IMP mutant phenotype

Any process that modulates the frequency, rate or extent of recombination during meiosis. Reciprocal meiotic recombination is the cell cycle process in which double strand breaks are formed and repaired through a double Holliday junction intermediate.

Genes annotated directly (5):
- sty1 (mitogen-activated protein kinase Sty1): involved in, IMP PMID:9819443
- cig1 (G1/S-specific B-type cyclin Cig1): involved in, IMP PMID:30640914
- rad50 (DNA repair protein Rad50): involved in, IMP PMID:11726502
- cig2 (G1/S-specific B-type cyclin Cig2): involved in, IMP PMID:30640914
- ada2 (SAGA complex subunit Ada2): involved in, IMP PMID:18199689

Further genes annotated to more specific terms (2):
atf1, mek1

Identifier: GO:0010520
Parent terms: is a regulation of DNA recombination; is a regulation of cell cycle process; is a regulation of reproductive process
Regulates: regulates reciprocal meiotic recombination
Child terms with annotated genes: positive regulation of reciprocal meiotic recombination (2); negative regulation of reciprocal meiotic recombination (1)
